# Positive Regulation of DNA Repair (GO:0045739)

Organism: Homo sapiens
Source: Enrichr library GO Biological Process 2026
Set type: genes annotated to a Gene Ontology biological process
Resource: http://www.geneontology.org/

Genes (80):
ABRAXAS1, ACTB, ACTL6A, ACTL6B, ARID1A, ARID1B, ARID2, ATM, BABAM1, BABAM2, BCL7A, BCL7B, BCL7C, BRCA1, BRCC3, BRD7, CCDC117, CEBPG, DDX11, DHX9, DPF1, DPF2, DPF3, DYRK1A, EGFR,
ERCC6, ERCC8, EYA1, EYA2, EYA3, EYA4, FAM168A, FGF10, FMN2, FOXM1, H2AX, HDAC10, HMGB1, KHDC3L, MGMT, MRE11, NBN, NPAS2, OOEP, PBRM1, PCNA, PHF10, PRKCD, PRKCG, RAD50,
RNF168, RNF8, RPS3, SIRT1, SIRT6, SLF1, SLF2, SMARCA2, SMARCA4, SMARCB1, SMARCC1, SMARCC2, SMARCD1, SMARCD2, SMARCD3, SMARCE1, SMCHD1, SPIDR, SPIRE1, SPIRE2, TIGAR, TIMELESS, TMEM161A, TRIM28, UBE2N,
UBE2V2, UIMC1, WHR1, WRAP53, ZCWPW1
